Set: hematogenous
Species: Homo sapiens
Database: Harmonizome dataset GeneRIF Biological Term Annotations
Set type: biological term
Association: gene-biological term associations from literature-supported statements describing functions of genes
Measurement: association by literature curation

Genes (31):
CXCL12, ITGA3, IL6, VIM, NT5E, MUCL1, CCR2, FLT1, EGFR, PTGS2, S100A4, DLX4, NOS3, FXYD5, EGF, APOE, SLC2A1, S100P, SELP, C1QA, LAMC2, CDH1, F3, CCL2, FLT4,
CXCR4, IL6R, MAPK14, CD44, ITGB4, RELA
